# ophthalmoplegia

Organism: Rattus norvegicus
Source: Rat Genome Database disease ontology annotations
Evidence codes: ISO sequence orthology

Paralysis of one or more of the ocular muscles due to disorders of the eye muscles, neuromuscular junction, supporting soft tissue, tendons, or innervation to the muscles.

Genes annotated directly (21):
- Colq (collagen like tail subunit of asymmetric acetylcholinesterase): ISO from ClinVar PMID:25741868
- Des (desmin): ISO from ClinVar PMID:25741868
- Gh1 (growth hormone 1): ISO from ClinVar
- Herc2 (HECT and RLD domain containing E3 ubiquitin protein ligase 2): ISO from ClinVar PMID:25741868
- Kcnj11 (potassium inwardly-rectifying channel, subfamily J, member 11): ISO from ClinVar PMID:25741868
- Kif1a (kinesin family member 1A): ISO from ClinVar PMID:25741868
- Mgme1 (mitochondrial genome maintenance exonuclease 1): ISO from CTD PMID:23313956
- mt-Co1 (cytochrome c oxidase I, mitochondrial): ISO from ClinVar
- Mto1 (mitochondrial tRNA translation optimization 1): ISO from ClinVar
- Ngly1 (N-glycanase 1): ISO from ClinVar PMID:24651605
- Npc1 (NPC intracellular cholesterol transporter 1): ISO from CTD PMID:21273508
- Pla2g6 (phospholipase A2 group VI): ISO from ClinVar PMID:25741868
- Polg (DNA polymerase gamma, catalytic subunit): ISO from ClinVar PMID:11431686
- Rlim (ring finger protein, LIM domain interacting): ISO from ClinVar PMID:25741868
- Rrm2b (ribonucleotide reductase regulatory TP53 inducible subunit M2B): ISO from ClinVar PMID:21951382
- Rtn4ip1 (reticulon 4 interacting protein 1): ISO from ClinVar PMID:28492532
- Ryr1 (ryanodine receptor 1): ISO from ClinVar PMID:25741868
- Slc30a9 (solute carrier family 30 member 9): ISO from ClinVar PMID:25741868
- Tardbp (TAR DNA binding protein): ISO from ClinVar PMID:18309045
- Twnk (twinkle mtDNA helicase): ISO from ClinVar PMID:25741868
- Vldlr (very low density lipoprotein receptor): ISO from ClinVar PMID:25741868

Further genes annotated to more specific terms (50):
- Stx6 (syntaxin 6)
- Rrm1 (ribonucleotide reductase catalytic subunit M1)
- Ppargc1a (PPARG coactivator 1 alpha)
- Robo3 (roundabout guidance receptor 3)
- Srsf2 (serine and arginine rich splicing factor 2)
- Il1a (interleukin 1 alpha)
- Myf5 (myogenic factor 5)
- Wnt8a (Wnt family member 8A)
- Tra2b (transformer 2 beta)
- Il1b (interleukin 1 beta)
- Sod2 (superoxide dismutase 2)
- Fgf21 (fibroblast growth factor 21)
- Myh10 (myosin heavy chain 10)
- Tfam (transcription factor A, mitochondrial)
- Fancg (FA complementation group G)
- Piezo2 (piezo-type mechanosensitive ion channel component 2)
- Fbn2 (fibrillin 2)
- Eif2ak3 (eukaryotic translation initiation factor 2 alpha kinase 3)
- Zc4h2 (zinc finger C4H2-type containing)
- Mapt (microtubule-associated protein tau)
- Sod1 (superoxide dismutase 1)
- Dcc (DCC netrin 1 receptor)
- Tubb3 (tubulin, beta 3 class III)
- Prickle2 (prickle planar cell polarity protein 2)
- Nes (nestin)
- Abca2 (ATP binding cassette subfamily A member 2)
- Tk2 (thymidine kinase 2)
- Phox2a (paired-like homeobox 2a)
- Myh2 (myosin heavy chain 2)
- Srpk3 (SRSF protein kinase 3)
- Tuba1b (tubulin, alpha 1B)
- Slc25a4 (solute carrier family 25 member 4)
- Map2k6 (mitogen-activated protein kinase kinase 6)
- Sall4 (spalt-like transcription factor 4)
- Mobp (myelin-associated oligodendrocyte basic protein)
- Polg2 (DNA polymerase gamma 2, accessory subunit)
- Nat2 (N-acetyltransferase 2)
- Rnaseh1 (ribonuclease H1)
- Ctnna1 (catenin alpha 1)
- Ogg1 (8-oxoguanine DNA glycosylase)
- Tuba1a (tubulin, alpha 1A)
- Tubb5 (tubulin, beta 5 class I)
- Nek9 (NIMA-related kinase 9)
- Col25a1 (collagen type XXV alpha 1 chain)
- Kif21a (kinesin family member 21A)
- Ttn (titin)
- Pms2 (PMS1 homolog 2, mismatch repair system component)
- Ackr3 (atypical chemokine receptor 3)
- Dguok (deoxyguanosine kinase)
- Top3a (DNA topoisomerase III alpha)

Identifier: DOID:539
Synonyms: External Ophthalmoplegia; external ophthalmoplegias; extraocular muscle paralysis; eye movement paralysis; Internal Ophthalmoplegia; Internal Ophthalmoplegias
Parent terms: is a ocular motility disease; is a Paralysis
Child terms with annotated genes: Wieacker-Wolff syndrome (1); mitochondrial DNA depletion syndrome 11 (1); congenital fibrosis of the extraocular muscles (13); congenital myopathy 6 (2); congenital myopathy 1B (3); sensory ataxic neuropathy, dysarthria, and ophthalmoparesis (5); IVIC syndrome (1); distal arthrogryposis type 5 (1); chronic progressive external ophthalmoplegia (20); progressive supranuclear palsy (11); OPHTHALMOPLEGIA, EXTERNAL, WITH RIB AND VERTEBRAL ANOMALIES (1); ARTHROGRYPOSIS, PERTHES DISEASE, AND UPWARD GAZE PALSY (1)
